Organism: Homo sapiens
Source: miEAA, NPInter mature

microRNAs (51):
- hsa-miR-100-5p
- hsa-miR-1182
- hsa-miR-1294
- hsa-miR-1297
- hsa-miR-134-5p
- hsa-miR-150-3p
- hsa-miR-153-3p
- hsa-miR-193b-3p
- hsa-miR-212-3p
- hsa-miR-217-5p
- hsa-miR-221-3p
- hsa-miR-2276-3p
- hsa-miR-26a-2-3p
- hsa-miR-26b-3p
- hsa-miR-299-3p
- hsa-miR-29a-5p
- hsa-miR-29b-2-5p
- hsa-miR-3118
- hsa-miR-3133
- hsa-miR-3143
- hsa-miR-324-3p
- hsa-miR-326
- hsa-miR-330-3p
- hsa-miR-331-3p
- hsa-miR-362-5p
- hsa-miR-374a-3p
- hsa-miR-374b-3p
- hsa-miR-382-5p
- hsa-miR-4265
- hsa-miR-429
- hsa-miR-4296
- hsa-miR-4302
- hsa-miR-4318
- hsa-miR-4322
- hsa-miR-500b-5p
- hsa-miR-513c-5p
- hsa-miR-514b-3p
- hsa-miR-541-3p
- hsa-miR-548b-3p
- hsa-miR-548g-3p
- hsa-miR-548l
- hsa-miR-574-3p
- hsa-miR-595
- hsa-miR-615-3p
- hsa-miR-635
- hsa-miR-652-3p
- hsa-miR-654-3p
- hsa-miR-6807-3p
- hsa-miR-762
- hsa-miR-802
- hsa-miR-888-3p

microRNA set: IARS
